# TBX4 (T-box transcription factor 4)

Organism: Homo sapiens
Source: ChEA3 tissue library, ovary
Content: genes co-expressed with the factor in samples of this tissue

Co-expressed genes (300):
EIF4ENIF1, LDC1P, ABCB5, C10orf53, CD99P1, MC2R, DHFR2, RP11-501M7.1, ARAFP3, SREBF2, TNXA, PLK5, EEF1A1P10, PRR36, CTB-25J19.1, KBTBD13, ZBTB42, LDHAL6DP, SKIDA1, ST6GALNAC4P1, DUSP22, NHSL2, DMRT2, CDHR2, BAK1P1,
CTB-31N19.4, RP11-958N24.1, CTD-2313J17.3, CAMK4, EIF4A3P1, ANKRD44, NOS1, SNX33, CSF2RBP1, AC012454.4, SIK3, SPATA2P1, NR4A3, CCNB1IP1P2, SSX5, RP11-611O2.2, SPN, IGHVIV-44-1, MNT, BAZ2A, NRG4, GPR88, MAPK10, AC092638.2, KIFC1,
VPS25P1, CSMD1, HNRNPCP6, SALL4P5, KCNC4, MOBP, NKD2, THAP12P9, CHRM2, RP13-347D8.7, RP1-37M3.8, BTF3P4, MVB12B, ALDH7A1P2, CD22, DGKA, BCRP7, FCRL2, PIK3R6, EXOC3L4, BEST1, ZNF652, CDH26, ERAS, GS1-124K5.9,
BNC2, SYNPO2L, EN2, SHROOM2, PCP2, CHRNB1, PMS2P3, C11orf87, SHFL, GLCCI1, CICP13, RP11-252A24.2, WFDC1, IGHV7-56, OR13C6P, RP11-404K5.2, PIEZO1P2, ABO, ICE2P1, AC020915.2, RP11-736I10.2, AC005105.2, DNAJA1P4, CTD-2509G16.3, BCLAF1P1,
SLC16A11, UBE2CP3, CHCHD2P8, CHTF8P1, RPS15AP6, GABRA1, TIRAP, YWHAZP7, RP11-20P5.2, DHODH, OR2S1P, SDHCP1, ARMH1, SSH1, NPHP3-ACAD11, MISO1, MYL12AP1, SNX20, RP11-438O11.1, AC109344.1, RBFOX3, RP11-404F10.5, NGB, LYPLA1P3, SLC2A5,
ERMARD, SHKBP1, THPO, RP11-457D20.2, GGN, RBM33, TSGA13, RP11-411B10.5, POM121C, AMN, FBXO46, ACSF2, DLGAP3, PPP2R2B, VENTX, RPS20P21, DCAKD, IL22RA1, ZNF793, CTD-2410N18.5, MARVELD3, CNDP1, GPR155, LDB3, PIN1P1,
ANOS2P, GZMM, OAZ3, NPM1P2, SIAE, CYP4F29P, RP11-561N12.1, OR7E125P, EFCAB9, CREB5, AL121578.7, MTCYBP13, RP11-693N9.2, NUTF2P5, ATP5F1AP3, RPH3A, UBE2D3P3, LRRC74B, AC004980.9, CASP16P, ZNF446, HINT3, ADRB3, DNAI1, RP11-958N24.2,
SLC26A10P, LTBP3, RP11-259G18.2, HBA2, TPCN1, RPS2P35, CALM1P1, CYLD, CNKSR1, RP11-301G21.1, CACFD1, PRSS50, MSL3, VN1R78P, TBC1D3G, LASP1NB, HSP90B2P, GRAP2, AMPD3, RBM17P2, NUS1P1, CGREF1, GBX1, CYP1A2, KRT18P26,
NLRP1, RP11-74M13.5, SOX5, CFAP52, CHST13, MITF, PLCB2, HCG22, RP11-209M4.1, TCAM1P, RPL7L1P4, TBC1D26, CTD-2007N20.1, DGAT1, ZNF462, FAM131A, FYB2, SDCBPP3, ZNF285BP, SLC43A1, GPR21, PRKAG1, RP3-449O17.1, DACT3, SLC22A20P,
GDF1, CAPN6, GSE1, RP11-22C11.1, ARL10, ETV4, NLGN4Y, TOB2P1, ZBTB12BP, RP11-333E13.4, WWOX, RP3-486I3.4, CYP2T3P, DEGS2, ZBTB8B, RP11-551L14.4, GVQW1, RP11-274B21.1, BRD3OS, RP11-536C10.1, HLX, ZNF83, PF4, OR2T29, FAM169BP,
RP11-638L3.2, NPM1P10, SLC25A42, ELAVL3, KASH5, CCDC32, CH17-38B12.4, SPACA9, DAGLB, RP11-259G18.1, MAX, DEPDC4, AC007394.3, DCLK3, MMP9, RP11-574F21.3, KLHL26, TMCO4, KRT18P5, CACNA1H, MKNK2, NLRC3, RASGEF1B, JAKMIP3, IRX3,
PAX4, RP11-29H23.6, FNIP2, MMUT, MTCO3P12, SEPTIN5, MANSC1, KRT72, DNAJC18, ABC12-47964100C23.1, SPATA21, INPP5D, TMEM127, PITPNM2, ABC13-47656900H15.1, AC004899.3, OXER1, LIMD2, AXIN1, ECHDC2, CD7, CDK12, CTC-281F24.5, CPLX3, SP5
